# Leukemia

Organism: Homo sapiens
Source: Enrichr library GeDiPNet 2023
Set type: genes associated with a disease
Resource: http://gedipnet.bicnirrh.res.in/

Genes (935):
LINC00867 MYO18B ZBBX TOPORS COL15A1 LINGO2 CC2D2A OVCA2 BCO1 CECR2 SLC20A2 LINC02472 LINC01846 IRF1 ZFHX3 TACC2 WWOX H2AC4 TVP23A NBN MAPK12 MN1 SCN11A SAXO1 FOXO1
STS NRP1 CACNA1E TRIM6 SCN10A MYH11 NPM1 ME3 NRAS LINC01121 RPTOR RB1 DDX41 HOXC13-AS SLC25A44 OR6Y1 CTNNA2 RNPS1 DNAH17 ASIC2 MKRN7P PGS1 LINC02666 SH3GL1 B3GALT5
OFCC1 COL26A1 BACH2 POLR2MP1 CBFB LINC02509 PSG11 RASGRP3 HRAS EPHA6 FAS CTSZ CDK6 TTC21A SPINK1 OR10R1P RHCG PIRAT1 SCN9A CCDC66 MYO3B UROD KCNN1 PAM LINC01811
TC2N CTNNA1 UACA CCND1 FOXM1 GORASP1 CPNE4 AHI1 PLA2G4C SLC35F3 LINC01177 LDLRAD3 SNX9 MAD2L2 KCNH1 MAP3K19 NRG3 RAD51C LTBP1 ZNF383 SEC14L6 SGK1 PMS2 FMN2 B3GALT1-AS1
CYP4F12 CHN2 DLGAP2 FRMD8 STK32C IL38 LINC00615 FMO7P AKAP12 KIF2A ERBB3 SGCZ IGFBP7-AS1 LINC01622 KHNYN LINC02542 GBE1 AFDN RCC2P6 MAP1S KRT16P2 CHCHD6 ZNF213-AS1 CLN8 EFL1
TCIRG1 TRH LINC02245 EVC2 NUP98 ZNF800 RGS2 H1-0 DMGDH IQCM AGR2 TUBB2A MIMT1 EHD3 FANCF CST3 STAT6 MX1 PHAX BRD4 RTN4RL1 ZIM2 KRT83 FBH1 ZNF574
XYLT1 GRIA4 NDUFB6 SPTBN1 TPM3P2 WHAMM NEMP1 CMIP PABPC1 PRAME SHROOM3 DEFB127 EML6 DOCK3 EXTL3 ALX4 POT1 GOLGA2P11 LRRC3B MYC KIAA1958 SCAPER LINC01679 MRPS27 ESR1
MFF-DT TRAK1 LINC01705 KIAA0930 MEGF9 CCDC39 PHACTR1 SF3B2 DAB1 CUX1 KCNIP3 HPSE2 KIAA0513 EPHA4 IGLV10-54 GRK6 RUNX1 RIMBP2 CCL19 ERG FANCM COL6A5 PTPRT PRXL2A ASB15
CEBPD RAD21 HPS1 DR1 PLAC8L1 ROBO1 GLI1 MARCHF4 SRP54 ITPRID1 TF LMCD1-AS1 DOCK10 ATL2 CASP7 XKR4 GTF2I CEMIP ZNF205 FGF1 VWA5A HLX-AS1 SYNCRIP MIR3681HG EPHX1
FANCD2 RAB10 NTM ISCA1 PLXNA2 MRPL19 XRCC4 FANCA SHANK2 TMEM259 OR6P1 ADARB2 SF3B1 FAM107B PAUPAR OAS3 ARHGEF10L ANXA2 LINGO1 FRMD4A MPC2 CCDC3 USP44 GATA1 TERC
TDRD12 LASTR SNTG1 BAP1 BCL2 SASH1 FETUB KMT2C DPP6 SH3RF2 TCEA2 ANXA5 SGCG DNAJC21 DLEU2 GPR39 ARL5C LINC01358 OR10R3P KLF9 BAD RPS6KA2 THSD7B LINC00970 TRIM34
CYP4F9P NF1 SEPTIN9 GAS2L1 C19orf47 HIP1 LINC02906 DNAJC1 GPR161 RNU2-49P WBP2P1 PLXDC2 PRSS1 ELANE JAK1 SUCLG2 SBDS IDH1 AIRIM ZSWIM5 DIMT1 TEK GRIK5 SERPINB9P1 BIRC2
HDAC10 RPL18 MLLT10 TMEM260 DIAPH3 LINC01470 CREB3L1 SH2B3 ZBTB7A SBF1P1 KANSL3 TNR ADD2 CHGA BIRC3 GPR26 ABCG2 LAP3 PDE4D LGALS9DP LINC01894 PBX1 ATP1B1 PTEN TEX41
ARHGAP28 SPINK4 GNAS-AS1 RPS7 FOXI1 MLH1 TRIM6-TRIM34 ATRX GRID1 IL2 NWD2 OR6C1 TMEM161B PEG3 FCER2 ENO2 CDKN2A RPS14 LINC01720 CAPN2 DGKB TNFSF10 SPRY4 FXR1 DCAF6
PTGS1 SMPD3 H4C2 SLC39A11 CYP51A1P3 S100A10 DDIT4 GSTM1 REN HECTD3 COL22A1 SYCE1 C7orf33 BAALC LINC01049 MSC-AS1 CDH13 ZDHHC2 ZNF652P1 BRCA1 CNTLN STOX1 KCNJ15 SBK1 NUTM1
STIM2 SPI1 TNRC6A GAB1 TMED5 EIF4EBP1 ANK3 ZNF730 CSGALNACT1 CBLB CHIAP3 CRTC1 GDPD5 CSMD2 ASB2 MMP3 ARHGEF33 ITGA2B AACS SPSB1 OR6C75 MYO1D THSD7A PYROXD2 MSH2
KISS1 ATP2C2 GPR183 KCNAB1 ADAM23 FGF12 CCN4 POMGNT2 BRAF USP13 FAM3D FLT3 USP32P1 MTARC1 GPAT3 TENM2 GTF2IRD1P1 PIM2 CD9 SRSF2 MIR181A1HG PVR RPS10 BID OR6C66P
POLR3A RASGRP1 ZNF663P NEUROD6 MROH7 ZNF555 ASXL2 LINC02372 KIF11 CCDST ANKRD16 APLF LINC01675 IQUB EBF1 NUP153 LRRTM4 MEAK7 ADH4 TUT7 KIT OTUB2 SUN5 AFF4 SYNGR1
COL23A1 GSN CNDP2 PHGDH FANCG COL4A2 CHIC2 LINC02223 PRF1 ITPK1 APC CSF1R FSD2 DYNC2LI1 NELL1 TUBGCP6 HORMAD2-AS1 CNOT7 PKHD1 SLC9A9 MET LARS1 PIGL SNAP25-AS1 DNMT3A
CCDC149 MAP6 ATF2 RPL15 ROR1-AS1 CAMK1D STAT3 SCN1A-AS1 PARP9 POU4F1 RPS26 COL18A1 DCLK1 LINC00315 ADAMTS9 SPARC RAB11FIP4 IPO11 MALAT1 LINC02532 LINC01532 LHFPL3 ARHGEF18 ASF1B SEZ6L
LINC02355 VOPP1 GATA2 PPP1R13L CES1P2 TLE6 AGRN LINC00578 LINC01503 C9orf153 GLCCI1 GCFC2 PPP2R2C ULK1 TTLL5 SMYD3 PPFIA2 MTMR3 NEDD4L UBE2T ZNF618 AK9 MINAR1 EVC GRIN2B
FXYD6 PPL NUP214 MGMT TRIO LMX1B HS3ST4 CFTR MLIP JDP2 CACNA2D1 WTAPP1 DENND6A BUD13P1 CALD1 DOCK2 GLB1L2 TMEM266 PCSK6 PSIP1 ATM PXDN BCOR MAPK10 EPHA10
ZNF93 LINC00924 OLFML3 RPS19P6 DLST FOXP1 SLC8A1-AS1 CHRNA7 NEURL3 TSR2 NTRK3 PSMF1 ERMP1 CCND2 SPATA6L PDE8B OR6C71P RPS19 NT5DC2 PCSK5 MPL CFAP418-AS1 LYL1 ASXL1 TRIM77
ERCC4 TRIM46 NECTIN2 GFI1 ATP8A2 PLCG2 PRKCQ TP73 EHMT2 CDC37L1 CNR2 S100Z WRN CHMP5 AHCYL2 BUB1B LINC02613 STX18-AS1 RPS6KA1 CREBBP PDE4B RGS7 RPL35 AFF3 RPL27
MSH6 CCER1 NOTCH2 IGSF21 SVIL RAD51B NAV2 GSTO1 WT1 HOMER2 TLE4 EP300 SLC1A6 ADGRB3 LINC02505 NUP50 CRACR2A ASRGL1 CCDC18 ARHGAP31 CAMK1G CHRNA1 PALB2 KCNQ1 FARS2
IFI30 SLC30A8 TTN TREM2 FHIT PALLD CSF3R RPS29 ID2 NFYA ST18 JAK2 ZRANB3 ACSL6 HECW1 RPS24 RAB20 PDE5A GADL1 CDK14 LINC02463 SUCLG2P2 SH3RF3 MS4A14 PARD3B
ZNF407 RBFOX3 AR CTRC LINC00664 LINC02559 LPAR1 TZMP1 CLEC4C GRK5 AUTS2 DKC1 EGLN3 CREB5 KRAS GALNT2 C9 RBCK1 GLI3 ROR1 XRCC2 ANXA6 WIPF1 ZNF585B HNRNPA1P13
ANK2-AS1 RNF126 FSTL5 PDGFD SETD2 CSMD1 ASMTL KMT2E SYT2 RPL39P5 KANK1 BAG1 RAB3GAP1 AP3B1 SPHK1 MLF1 PCDH15 SKINT1L HOXA9 RPS27 SRBD1 TTN-AS1 LINC01483 SORCS2 AKT2
HP CP STAB1 NDUFA5 RPL26 PTPN14 CD33 DHDDS ENAH PHYKPL ZAP70 BTBD9 HAX1 BLM NEAT1 ATP6V0E1P1 WWC1 RPS15A SNX30 NAB2 POLR1D RPL5 DPP10 F12 SLC1A4
FMNL2 TENM4 NAV3 PIK3CA CYP2E1 GRAMD4 S100A8 PLA2G5 PDCL3P3 THPO LINC02794 MACROD2 IDH2 TYROBP BPIFB2 ANXA4 OARD1 FANCB RPL35A TMEM87B PLEKHB1 ROS1 CACNB1 LINC01081 FHL2
ETV4 CFAP263 TET2 PTPRD DPH1 CLSTN2 LINC02169 PI16 LRRTM2 ETV6 NCEH1 HGF ICE1 WAS ITGAX ANKRD55 ICE2P2 CCDC6 TGM6 CALR STARD4-AS1 GLIS1 CEP192 ERC1 ACACA
CADM2 SHISA6 PALM2AKAP2 LINC02055 CAV2 CSF2 CBLC CIB3 MECOM IL36RN NLGN1 TP53 ATP8B1 PDGFRA PRSS54 PICALM NUP50-DT RUNX1T1 ADA2 LINC00964 DAPK1 LINC01594 MECOM-AS1 PTPN11 LINC01858
KMT2A NUGGC RAD51 LIG4 DDAH1 C2orf76 HSPB1 KPNA1 NSD1 ABTB2 INPP4B KDM7A PIGA CBL CCDC144A CACNA2D3 WWC2 LINC02309 PGCKA1 CTSH SLC34A1 LNX1 RBMS3 RNF187 TMOD1
HIVEP3 ST6GALNAC5 BRIP1 CDCA8 AQP9 FAM149A SEMA5A VSIG4 HSP90AA5P PCBP3 LINC02261 SLX4 KLHL9 ELMO1 PTPRG FBXO21 ACOXL ST8SIA3 TTLL11 U2AF1 KCNB2 SETBP1 HDGFL2 HOXC13 CEBPA
ADCY7 CFLAR MGST1 NCOA3 CD44 ABI3BP ERBB4 ILKAP NFATC2 CCDC18-AS1 TMEM132D SMPD4P1 STAG2 MERTK METAP2 CTC1 RAB36 PDZD2 COL4A3 PRSS35 ZNF787 METAP1D PPP1R14C FANCL RCL1
RUNX3 FOXN3 TSC2 GALNT14 ARHGAP26 KLF3-AS1 A1CF PPARG RPL11 TBC1D5 SORBS1 HDAC4 IL15RA RPL10AP2 LHX4 LINC02641 PLK1 SBF2 YLPM1 SLC22A1 RPS17 LRBA BRCA2 C10orf90 BTBD8
RPS28 SV2B USH1C OR6C7P PDZRN3 FANCE PROX2 MYD88 TERT CACNA1B CAPG DOK5 DHX15 TMEM14A TOP2A TMEM248 UBXN6 LINC00972 RABGEF1 CFAP299 CSF3 FANCI NVL GP2 LDLRAD4
FANCC ANK2 LINC01500 LINC00977 H1-2 LINC02782 PRKCZ LPP MROH7-TTC4 ARID5A
